Organism: Xenopus tropicalis
Source: Gene Ontology annotations
Aspect: biological process
Evidence codes: IBA biological aspect of ancestor

Genes annotated directly (2):
- scarf1 (scavenger receptor class F member 1): involved in, IBA
- adgrb3 (adhesion G protein-coupled receptor B3): involved in, IBA

GO term: neuron remodeling
The developmentally regulated remodeling of neuronal projections such as pruning to eliminate the extra dendrites and axons projections set up in early stages of nervous system development.
Identifier: GO:0016322
Synonyms: neuron remodelling; neuronal remodeling
Parent terms: is a neuron maturation
